Organism: Homo sapiens
Source: Enrichr library Elsevier Pathway Collection
Set type: genes taking part in a curated pathway
Resource: http://www.transgene.ru/disease-pathways/

Genes (70):
IRAK4, IL6, CDKN1A, FGFR2, TLR4, JAK1, BMP2, IRAK1, CD44, FGF7, VEGFA, SOS1, RARB, MYC, TICAM1, MAPK1, IL6R, MMP9, RXRA, CSF2, SRC, IL6ST, TYK2, JUN, CSF2RA,
SHC1, MAP2K1, TLR2, JAK2, RAF1, EREG, CXCR4, ERBB4, CBL, GNAI2, PLCB1, EGFR, CCND1, GAB1, KRT4, KRT16, NFKBIA, GRB2, TIRAP, PDPK1, KLF4, MAP2K2, CXCR2, LGALS8, EGF,
MIF, STAT1, MAPK3, AKT1, BCL2L1, LGALS3, AGER, ERBB3, NR4A2, KRAS, TLR3, STAT3, HMGB1, CXCL8, MAP2K3, MYD88, TGFA, MMP3, MAP3K7, TRAF6

Gene list: Cholesteatoma
